Relations of Homo sapiens RCAN3 in curated interaction databases, through Pathway Commons

RCAN3 interacts with ARMT1 (IntAct/BioGRID) [PMID 26186194, 28514442, 33961781]; CDK4 (IntAct/BioGRID) [PMID 26186194, 28514442, 33961781]; EPS8 (IntAct/BioGRID) [PMID 25814554]; GRB10 (IntAct/BioGRID) [PMID 25814554]; HTT (IntAct) [PMID 32814053]; OBSL1 (IntAct/BioGRID) [PMID 26186194, 28514442, 33961781]; PLS1 (IntAct/BioGRID) [PMID 28514442, 33961781]; PPP3CA (IntAct/BioGRID) [PMID 26186194, 28514442, 33961781]; PPP3CB (IntAct/BioGRID) [PMID 26186194, 27880917, 28514442, 33961781]; PPP3CC (IntAct/BioGRID) [PMID 26186194, 27880917, 28514442, 33961781]; PPP3R1 (IntAct/BioGRID) [PMID 26186194, 28514442, 33961781]; PRDX6 (BioGRID) [PMID 33961781]; RNF123 (BioGRID) [PMID 29676528]; SMYD3 (IntAct/BioGRID) [PMID 26186194, 28514442, 33961781]; TNNI3 (IntAct/BioGRID/HPRD) [PMID 16516408]; TRIM23 (IntAct/BioGRID) [PMID 32296183]; UNC119 (IntAct/BioGRID) [PMID 32296183]; ZDHHC17 (IntAct/BioGRID) [PMID 24705354].